# negative regulation of antigen processing and presentation of peptide antigen via MHC class I

Organism: Sus scrofa
Source: Gene Ontology annotations
Aspect: biological process
Evidence codes: IEA electronic annotation

Any process that stops, prevents, or reduces the frequency, rate, or extent of antigen processing and presentation of peptide antigen via MHC class I.

Genes annotated directly (1):
- CD27 (CD27 molecule): involved in, IEA

Further genes annotated to more specific terms (1):
- HFE (homeostatic iron regulator)

Identifier: GO:0002590
Synonyms: down regulation of antigen processing and presentation of peptide antigen via MHC class I; down-regulation of antigen processing and presentation of peptide antigen via MHC class I; downregulation of antigen processing and presentation of peptide antigen via MHC class I; negative regulation of peptide antigen processing and presentation via MHC class I
Parent terms: is a negative regulation of antigen processing and presentation of peptide antigen; is a regulation of antigen processing and presentation of peptide antigen via MHC class I
Regulates: negatively regulates antigen processing and presentation of peptide antigen via MHC class I
Child terms with annotated genes: negative regulation of antigen processing and presentation of endogenous peptide antigen via MHC class I (1)
